Organism: Homo sapiens
Source: miEAA, miRWalk Pathways mature

microRNAs (66):
- hsa-let-7a-5p
- hsa-let-7b-5p
- hsa-let-7c-5p
- hsa-let-7e-5p
- hsa-miR-100-5p
- hsa-miR-101-3p
- hsa-miR-103a-3p
- hsa-miR-107
- hsa-miR-10a-5p
- hsa-miR-124-3p
- hsa-miR-125b-5p
- hsa-miR-128-3p
- hsa-miR-1301-3p
- hsa-miR-132-3p
- hsa-miR-137-3p
- hsa-miR-143-3p
- hsa-miR-146b-5p
- hsa-miR-149-5p
- hsa-miR-155-5p
- hsa-miR-15a-5p
- hsa-miR-16-5p
- hsa-miR-17-3p
- hsa-miR-17-5p
- hsa-miR-181a-5p
- hsa-miR-186-5p
- hsa-miR-18a-3p
- hsa-miR-1908-5p
- hsa-miR-193b-3p
- hsa-miR-196a-5p
- hsa-miR-196b-5p
- hsa-miR-19b-3p
- hsa-miR-23b-3p
- hsa-miR-26a-5p
- hsa-miR-26b-5p
- hsa-miR-28-3p
- hsa-miR-296-3p
- hsa-miR-30a-5p
- hsa-miR-32-5p
- hsa-miR-320a-3p
- hsa-miR-320c
- hsa-miR-331-3p
- hsa-miR-335-5p
- hsa-miR-338-3p
- hsa-miR-346
- hsa-miR-361-5p
- hsa-miR-375-3p
- hsa-miR-378a-5p
- hsa-miR-3934-5p
- hsa-miR-423-5p
- hsa-miR-449c-5p
- hsa-miR-484
- hsa-miR-488-3p
- hsa-miR-488-5p
- hsa-miR-550a-5p
- hsa-miR-615-3p
- hsa-miR-652-3p
- hsa-miR-708-5p
- hsa-miR-744-5p
- hsa-miR-760
- hsa-miR-766-3p
- hsa-miR-92a-3p
- hsa-miR-92b-3p
- hsa-miR-93-3p
- hsa-miR-98-5p
- hsa-miR-99a-5p
- hsa-miR-99b-3p

microRNA set: hsa00590 Arachidonic acid metabolism
